Organism: Homo sapiens
Source: miEAA, miRBase Seed family mature

microRNAs (1):
- hsa-miR-497-3p

microRNA set: AAACCAC
